response to paraquat
Caenorhabditis elegans, Gene Ontology annotations

Any process that results in a change in state or activity of a cell or an organism (in terms of movement, secretion, enzyme production, gene expression, etc.) as a result of a paraquat stimulus.

Identifier: GO:1901562
Parent terms: is a response to chemical
Child terms with annotated genes: cellular response to paraquat (2)
Aspect: biological process
Evidence codes: IGI genetic interaction; IMP mutant phenotype

Genes annotated directly (4):
- cup-4 (Acetylcholine receptor-like protein cup-4): involved in, IGI with skn-1, nlp-7 PMID:19783783; IMP PMID:19783783
- natc-1 (Protein MAK10 homolog): involved in, IMP PMID:25330323
- nlp-7 (Neuropeptide-like protein 7): involved in, IGI with cup-4 PMID:19783783; IMP PMID:19783783
- skn-1 (BZIP domain-containing protein;Protein skinhead-1): involved in, IGI with cup-4 PMID:19783783

Further genes annotated to more specific terms (2):
glit-1, tsp-17
